# MTUS1

Organism: Homo sapiens
Source: miEAA, miRTarBase mature

microRNAs (43):
hsa-miR-4646-3p, hsa-miR-19a-3p, hsa-miR-183-5p, hsa-miR-4695-5p, hsa-miR-181c-5p, hsa-let-7f-5p, hsa-miR-4500, hsa-miR-3927-3p, hsa-miR-1296-5p, hsa-miR-181a-5p, hsa-miR-98-5p, hsa-let-7d-5p, hsa-miR-181d-5p, hsa-miR-501-5p, hsa-let-7c-5p, hsa-miR-196a-5p, hsa-let-7b-5p, hsa-miR-6831-5p, hsa-miR-181b-5p, hsa-miR-142-3p, hsa-miR-196b-5p, hsa-miR-548n, hsa-let-7a-5p, hsa-miR-4464, hsa-miR-4650-3p,
hsa-let-7i-5p, hsa-miR-4433a-5p, hsa-miR-3140-3p, hsa-miR-4266, hsa-miR-3154, hsa-let-7e-5p, hsa-miR-500b-5p, hsa-miR-125a-5p, hsa-miR-19b-3p, hsa-miR-335-5p, hsa-miR-362-5p, hsa-miR-6885-3p, hsa-miR-4779, hsa-miR-4458, hsa-miR-4748, hsa-let-7g-5p, hsa-miR-4433b-5p, hsa-miR-3919
